Organism: Homo sapiens
Source: Enrichr library Rummagene kinases
Set type: gene sets mined from supplementary tables of open-access papers
Resource: https://rummagene.com/

Genes (100):
ACSL1, ACTC1, AIMP1, ASPH, BANF1, BUB1B-PAK6, CAMK1, CAPN5, CCBE1, CCNE2, CDC20, CDK14, CHMP2B, CHMP4B, CHMP4BP1, CLN8, CLOCK, CNOT1, COLEC12, CPAP, CUL1, CXCL12, CYB5B, EEF1D, ENDOG,
FARSA, FBL, FGF13, FMOD, FOXO4, GNL3, GPAM, GRK6, HAX1, HMGB2, IFT88, IL7, INPP5K, KCNAB1, KPNB1, LGALS3BP, MAK, MAOB, MAPRE2, MDK, MEST, MGST2, MNDA, NANS, NDE1,
NOP56, NPHP1, PAK6, PARP2, PCBP1, PCBP2, PIAS2, PIM2, PLP1, PRPF31, PSMB4, PSMC3, PSMC4, PSMD11, PSMD12, PSMD14, PSMD7, PSMD9, PSME1, PSME3, PTPRN, PUF60, PYCARD, PYHIN1, QKI,
RAD23A, RALB, RBX1, RCC1, RECQL4, RPL10A, RPL15, RPS12, RPS24, RPS26, RPS26P11, RPS27, SAMHD1, SDCCAG8, SKP1, SMOC2, TANK, TECR, TFAM, TLE3, TOLLIP, TRIB3, USF1, USH1C, USP10

Gene list: PMC10232817-Table 2.pdf-21-NEK1 NEK1
Study: PMC10232817
